Organism: Gallus gallus
Source: Gene Ontology annotations
Aspect: molecular function
Evidence codes: IEA electronic annotation

Genes annotated directly (1):
- LOC107050879 (kinesin heavy chain): enables, IEA

Further genes annotated to more specific terms (98):
- MYH1B (myosin, heavy chain 1B, skeletal muscle (similar to human myosin, heavy chain 1, skeletal muscle, adult))
- LOC121108491 (unconventional myosin-Vb-like)
- DNAH5L (dynein axonemal heavy chain 5-like)
- KIF6 (kinesin family member 6)
- DNAH10 (dynein axonemal heavy chain 10)
- KIF5C (kinesin family member 5C)
- KIF18B (kinesin family member 18B)
- MYO3A (myosin IIIA)
- MYO10 (myosin X)
- KIF7 (kinesin family member 7)
- KIF16B (kinesin family member 16B)
- KATNAL2 (katanin catalytic subunit A1 like 2)
- KIF2A (kinesin heavy chain member 2A)
- MYL6 (myosin, light chain 6, alkali, smooth muscle and non-muscle)
- DNAH5 (dynein axonemal heavy chain 5)
- KIF24 (kinesin family member 24)
- DYNC1H1 (dynein cytoplasmic 1 heavy chain 1)
- MYO5C (myosin VC)
- KIF3B (kinesin family member 3B)
- MYH1F (myosin, heavy chain 1F, skeletal muscle (similar to human myosin, heavy chain 1, skeletal muscle, adult))
- MYH15 (myosin, heavy chain 15)
- KIFC2 (kinesin family member C2)
- CFTR (cystic fibrosis transmembrane conductance regulator)
- KIF11 (kinesin family member 11)
- MYO7A (myosin VIIA)
- KIF28P (kinesin family member 28, pseudogene)
- MYH9 (myosin, heavy chain 9, non-muscle)
- DNAH8 (dynein axonemal heavy chain 8)
- MYO1B (myosin IB)
- MYH10 (myosin, heavy chain 10, non-muscle)
- DNAH3 (dynein axonemal heavy chain 3)
- MYO3AL (myosin IIIA-like)
- MYO1F (myosin IF)
- MYH7 (myosin, heavy chain 7, cardiac muscle, beta)
- KIF21A (kinesin family member 21A)
- KIF23 (kinesin family member 23)
- KIF19 (kinesin family member 19)
- MYO6 (myosin VI)
- KIF3C (kinesin family member 3C)
- MYO5B (myosin VB)
- KIF26B (kinesin family member 26B)
- KIFC1 (kinesin family member C1)
- KIF20B (kinesin family member 20B)
- KIF20AL (kinesin family member 20A-like)
- KIF4B (kinesin family member 4B)
- KIF13B (kinesin family member 13B)
- KIF15 (kinesin family member 15)
- FIGN (fidgetin, microtubule severing factor)
- KIF21B (kinesin family member 21B)
- KIF2B (kinesin family member 2B)
- SPAST (spastin)
- ACTC1 (actin alpha cardiac muscle 1)
- MYH11 (myosin, heavy chain 11, smooth muscle)
- DNAH17 (dynein axonemal heavy chain 17)
- MYO1E (myosin IE)
- STARD9 (StAR related lipid transfer domain containing 9)
- KIF1B (kinesin family member 1B)
- KIF3A (kinesin family member 3A)
- MYO3B (myosin IIIB)
- KIF2C (kinesin family member 2C)
- MYO1A (myosin IA)
- MYO1H (myosin IH)
- DNAH7 (dynein axonemal heavy chain 7)
- KIF27 (kinesin family member 27)
- DNAH9 (dynein axonemal heavy chain 9)
- P29616
- DNAH12 (dynein, axonemal, heavy chain 12)
- MYO19 (myosin XIX)
- DYNC2H1 (dynein cytoplasmic 2 heavy chain 1)
- KIF26A (kinesin family member 26A)
- KATNAL1 (katanin catalytic subunit A1 like 1)
- MYO1C (myosin IC)
- KIF12 (kinesin family member 12)
- PSMC5 (proteasome 26S subunit, ATPase 5)
- FIGNL2 (fidgetin like 2)
- PSMC6 (proteasome 26S subunit, ATPase 6)
- MYO5A (myosin VA)
- KIF5B (kinesin family member 5B)
- CENPE (centromere protein E)
- PSMC1 (proteasome 26S subunit, ATPase 1)
- KIF18A (kinesin family member 18A)
- KIF1A (kinesin family member 1A)
- FIGNL1 (fidgetin like 1)
- MYO1G (myosin IG)
- KIF14 (kinesin family member 14)
- KATNA1 (katanin catalytic subunit A1)
- MYL1 (myosin, light chain 1, alkali; skeletal, fast)
- MYH1C (myosin, heavy chain 1C, skeletal muscle (similar to human myosin, heavy chain 1, skeletal muscle, adult))
- MYH7B (myosin, heavy chain 7B, cardiac muscle, beta)
- DNAH1 (dynein axonemal heavy chain 1)
- KIF20A (kinesin family member 20A)
- KIF25 (kinesin family member 25)
- P13538
- A0A8V0X8G2
- MYO9A (myosin IXA)
- KIF13A (kinesin family member 13A)
- KIF9 (kinesin family member 9)
- MYO9B (myosin IXB)

GO term: polypeptide conformation or assembly isomerase activity
Catalysis of a reaction that alters the conformation or assembly of a polypeptide.
Identifier: GO:0120544
Parent terms: is a macromolecular conformation isomerase activity
Child terms with annotated genes: microfilament motor activity (34); microtubule motor activity (54); intracellularly ATP-gated chloride channel activity (1); microtubule severing ATPase activity (7); proteasome-activating activity (3)
